# inositol 3-kinase activity

Organism: Arabidopsis thaliana
Source: Gene Ontology annotations
Aspect: molecular function
Evidence codes: IBA biological aspect of ancestor; IEA electronic annotation; ISS sequence or structural similarity

Catalysis of the reaction: ATP + myo-inositol = ADP + 1D-myo-inositol 3-phosphate.

Genes annotated directly (1):
- Mik (pfkB-like carbohydrate kinase family protein): enables, IEA; ISS; IBA

Identifier: GO:0019140
Synonyms: myo-inositol 3-kinase activity
Parent terms: is a kinase activity; is a phosphotransferase activity, alcohol group as acceptor
